# pancreatic A cell development (GO:0003322)

Organism: Homo sapiens
Source: miEAA, GO Annotations indirect mature

microRNAs (23):
hsa-miR-10b-5p, hsa-miR-365a-3p, hsa-miR-508-5p, hsa-miR-3929, hsa-miR-599, hsa-miR-6796-3p, hsa-miR-510-3p, hsa-miR-6834-3p, hsa-miR-3121-5p, hsa-miR-4289, hsa-miR-31-3p, hsa-miR-3145-5p, hsa-miR-3161, hsa-miR-7-5p, hsa-miR-4478, hsa-miR-203a-3p, hsa-miR-653-5p, hsa-miR-335-3p, hsa-miR-3194-3p, hsa-miR-140-5p, hsa-miR-488-3p, hsa-miR-223-3p, hsa-miR-6728-3p
